Organism: Homo sapiens
Source: Harmonizome dataset DISEASES Text-mining Gene-Disease Association Evidence Scores 2025
Set type: disease
Association: gene-disease associations from automated text-mining of biomedical literature
Measurement: association by text-mining

Genes (79):
- RBP3 (retinol binding protein 3)
- CRP (C-reactive protein)
- TNF (tumor necrosis factor)
- HLA-B (major histocompatibility complex, class I, B)
- HEYL (hes related family bHLH transcription factor with YRPW motif like)
- IL6 (interleukin 6)
- IL1B (interleukin 1 beta)
- IL17A (interleukin 17A)
- CD4 (CD4 molecule)
- UBAC2 (UBA domain containing 2)
- IL10 (interleukin 10)
- ACE (angiotensin I converting enzyme)
- IFNG (interferon gamma)
- TMEM134 (transmembrane protein 134)
- NACA2 (nascent polypeptide associated complex subunit alpha 2)
- ERAP1 (endoplasmic reticulum aminopeptidase 1)
- IFNA1 (interferon alpha 1)
- IL23R (interleukin 23 receptor)
- KLRC4 (killer cell lectin like receptor C4)
- IL1A (interleukin 1 alpha)
- IFNA2 (interferon alpha 2)
- CXCL8 (C-X-C motif chemokine ligand 8)
- CD8A (CD8 subunit alpha)
- IL2 (interleukin 2)
- POLR2B (RNA polymerase II subunit B)
- MRAP (melanocortin 2 receptor accessory protein)
- CCL2 (C-C motif chemokine ligand 2)
- IL12RB2 (interleukin 12 receptor subunit beta 2)
- BEST1 (bestrophin 1)
- IFNA16 (interferon alpha 16)
- IFNA14 (interferon alpha 14)
- IFNA7 (interferon alpha 7)
- IFNA10 (interferon alpha 10)
- IFNA6 (interferon alpha 6)
- IFNA21 (interferon alpha 21)
- IFNA8 (interferon alpha 8)
- IFNA5 (interferon alpha 5)
- IFNA13 (interferon alpha 13)
- IFNA4 (interferon alpha 4)
- KRT12 (keratin 12)
- DSC1 (desmocollin 1)
- CD19 (CD19 molecule)
- ALB (albumin)
- RTN4IP1 (reticulon 4 interacting protein 1)
- IFNA17 (interferon alpha 17)
- LACRT (lacritin)
- TLR4 (toll like receptor 4)
- C1orf141 (chromosome 1 open reading frame 141)
- IL4 (interleukin 4)
- CXCL1 (C-X-C motif chemokine ligand 1)
- NCAM1 (neural cell adhesion molecule 1)
- PTPRC (protein tyrosine phosphatase receptor type C)
- MEFV (MEFV innate immunity regulator, pyrin)
- TLR2 (toll like receptor 2)
- MPO (myeloperoxidase)
- IL22 (interleukin 22)
- PLAT (plasminogen activator, tissue type)
- CA7 (carbonic anhydrase 7)
- CXCL10 (C-X-C motif chemokine ligand 10)
- NOD2 (nucleotide binding oligomerization domain containing 2)
- CSF2 (colony stimulating factor 2)
- RRAD (RRAD, Ras related glycolysis inhibitor and calcium channel regulator)
- STAT4 (signal transducer and activator of transcription 4)
- MME (membrane metalloendopeptidase)
- CYP51A1 (cytochrome P450 family 51 subfamily A member 1)
- MPDU1 (mannose-P-dolichol utilization defect 1)
- CD5 (CD5 molecule)
- LOC102723407 (immunoglobulin heavy variable 4-38-2-like)
- TNFAIP3 (TNF alpha induced protein 3)
- CD68 (CD68 molecule)
- GPR152 (G protein-coupled receptor 152)
- IL18 (interleukin 18)
- CDS1 (CDP-diacylglycerol synthase 1)
- CD7 (CD7 molecule)
- SAG (S-antigen visual arrestin)
- TRAF3IP2 (TRAF3 interacting protein 2)
- LTF (lactotransferrin)
- CD2 (CD2 molecule)
- IRF8 (interferon regulatory factor 8)

Gene list: Hypopyon
